Organism: Mus musculus
Source: miEAA, GO Annotations indirect mature

microRNAs (1):
mmu-miR-122-5p

microRNA set: futile creatine cycle (GO:0140651)
